# Cul4B-RING E3 ubiquitin ligase complex

Organism: Macaca mulatta
Source: Gene Ontology annotations
Aspect: cellular component
Evidence codes: IBA biological aspect of ancestor; IEA electronic annotation

A ubiquitin ligase complex in which a cullin from the Cul4B subfamily and a RING domain protein form the catalytic core; substrate specificity is conferred by unknown subunits.

Genes annotated directly (1):
- CUL4B (cullin 4B): part of, IEA; IBA

Genes annotated directly: part of, IEA (4):
- DDB1 (damage specific DNA binding protein 1)
- DTL (denticleless E3 ubiquitin protein ligase homolog)
- RBX1 (ring-box 1)
- WDTC1 (WD and tetratricopeptide repeats 1)

Identifier: GO:0031465
Synonyms: cullin-RING ligase 4B
Parent terms: is a Cul4-RING E3 ubiquitin ligase complex
